Organism: Homo sapiens
Source: DGIdb

Targets (14):
- ADRB1 (adrenoceptor beta 1): inhibitor; ChEMBL
- ADRB2 (adrenoceptor beta 2): inhibitor; ChEMBL
- CYP3A4 (cytochrome P450 family 3 subfamily A member 4): DTC
- KCNH2 (potassium voltage-gated channel subfamily H member 2): DTC
- SCN10A (sodium voltage-gated channel alpha subunit 10): blocker; ChEMBL
- SCN11A (sodium voltage-gated channel alpha subunit 11): blocker; ChEMBL
- SCN1A (sodium voltage-gated channel alpha subunit 1): blocker; ChEMBL
- SCN2A (sodium voltage-gated channel alpha subunit 2): blocker; ChEMBL
- SCN3A (sodium voltage-gated channel alpha subunit 3): blocker; ChEMBL
- SCN4A (sodium voltage-gated channel alpha subunit 4): blocker; ChEMBL
- SCN5A (sodium voltage-gated channel alpha subunit 5): blocker; ChEMBL
- SCN7A (sodium voltage-gated channel alpha subunit 7): blocker; ChEMBL
- SCN8A (sodium voltage-gated channel alpha subunit 8): blocker; ChEMBL
- SCN9A (sodium voltage-gated channel alpha subunit 9): blocker; ChEMBL

Compound: PROPAFENONE HYDROCHLORIDE
